Organism: Homo sapiens
Source: Enrichr library Rare Diseases AutoRIF ARCHS4 Predictions
Set type: genes associated with a disease
Resource: https://amp.pharm.mssm.edu/geneshot/

Genes (200):
TNS4, ABHD8, C1orf116, SLC22A7, SLC66A2, PLEKHG5, ARAP1, VPS51, MT1M, SLC45A4, ARHGEF4, SH3GLB2, KRT78, RTP3, CFHR2, TLE5, ARG1, CTSD, TMEM176A, PNPLA6, PAQR6, ZNF358, MUC7, AGXT, FETUB,
CLTB, ACP2, MMP10, TEF, ANXA8L1, HPR, CD81, SLC25A18, AC236040.1, GJB3, GJB5, CSTB, GIPC1, HR, HRG, AFM, CT47A11, DVL1, PLXNB3, IGSF8, ACSM5, KLK13, PLXND1, PADI2, RP4-608O15.3,
ESRRA, CXCL16, CEP170B, COL17A1, OTC, FBXW5, TOLLIP, AGAP3, ITM2B, MAOB, APOC4, LDHD, GPX1, GAA, FMO3, SERINC2, GPR108, AQP9, TMEM259, ATP6V0D1, RHBDD2, CYP27A1, SERPINA4, LIMK2, CD14,
LMTK1, NECTIN1, SLCO2B1, ADAM15, EPHX1, ARAP3, DGCR2, PON1, ABCA2, MUC22, TSC22D4, GPRC5B, CYP2D6, ACOT12, RHOD, DDR1, APOC1, GYS2, S100A11, SEC14L2, TGM3, ALS2CL, MAP1LC3A, UROC1, CD9,
PRDX5, FBP1, HAO1, MRPL41, SBF1, TOM1L2, HIP1R, DCXR, CRNN, DAB2IP, DNAJB2, RAB11B, KRT5, TSPO, GUK1, SPRR3, RAB1B, MUC21, AURKAIP1, FAT2, GPX4, KRT13, ALDH2, USF2, SLC22A1,
HAO2, PACS2, SPNS2, SERPINC1, BAIAP2, MXD4, LAMC2, TBC1D2, CIC, AGXT2, TRIM29, GLYAT, ATP6V0C, TOM1, RALGDS, IRF6, GNB2, GRINA, S100B, BTBD2, PLEKHB1, RXRA, CYP2C9, SIRPA, LYNX1,
ITPK1, MT1H, PKP3, DSG3, ARF5, TNK2, SDC1, TMBIM1, DPP7, CBR1, DBNDD2, NAPA, MINK1, PLCH2, SLC10A1, ARL8A, ADH1A, SPINK5, KNG1, CAPG, DIO1, NOTCH3, DPYS, CLCA2, ACAP3,
JUP, AQP4, EVPL, TST, RHCG, TINAGL1, AQP1, KLC2, PC, ATP6V0E2, MAPRE3, SFN, GATM, CYP2E1, PPL, WBP2, STEAP3, MT1G, CDC42EP4, HSD17B6, FURIN, PLEKHM2, NDRG2, KRT17, NACC2

Set: Subpulmonary stenosis
